Organism: Homo sapiens
Source: HGNC gene groups

Members (109):
ARNT ID2 SOHLH1 HAND1 SIM1 SOHLH2 MNT CLOCK MXD1 ASCL1 MYOD1 NPAS2 SREBF2 HES5 TCF15 NEUROG2 TWIST2 HEY2 EPAS1 MITF BHLHE41 HIF1A TAL2 MXD3 ARNT2
MYF5 NHLH1 SIM2 MYF6 NCOA2 ASCL2 FERD3L TCF23 MXD4 NCOA3 NPAS3 BHLHE22 OLIG1 HES2 TCFL5 BHLHE23 BHLHA9 ATOH1 TFAP4 NEUROD2 TFE3 USF2 NPAS4 HES7 ID1
MESP2 HEY1 HELT MYOG MLX BMAL2 TFEC HEYL NPAS1 HES4 TCF21 BHLHA15 BMAL1 SCX PTF1A OLIG2 ATOH8 MLXIPL HAND2 MSC NEUROD4 BHLHE40 NEUROD1 MYC FIGLA
ID4 TCF3 TCF4 NCOA1 ASCL3 NEUROG1 HES3 ASCL5 OLIG3 MYCL MXI1 NEUROD6 USF1 MESP1 TCF12 LYL1 MAX TFEB SREBF1 NHLH2 ASCL4 TCF24 HES6 HES1 HIF3A
AHRR TAL1 AHR MYCN NEUROG3 ID3 ATOH7 TWIST1 MLXIP

Gene group: Basic helix-loop-helix proteins (BHLH)
A basic helix-loop-helix (bHLH) is a protein structural motif that characterizes a family of transcription factors. The motif is characterized by two α-helices connected by a loop. In general, transcription factors including this domain are dimeric, each with one helix containing basic amino acid residues that facilitate DNA binding. References: PMID:20219281.
Identifier: HGNC group 420
